Disease: Burns
Species: Homo sapiens
Database: Rat Genome Database disease ontology annotations
Description: Injuries to tissues caused by contact with heat, steam, chemicals (BURNS, CHEMICAL), electricity (BURNS, ELECTRIC), or the like.
Identifier: DOID:9007730
Synonyms: Burn
Parent terms: is a Wounds and Injuries
Child terms with annotated genes: Eye Burns (3); Inhalation Burns (3); Sunburn (6); Chemical Burns (6); Electric Burns (5)
Evidence codes: EXP inferred from experiment; IDA direct assay; IEP expression pattern; ISO sequence orthology

Genes annotated directly (80):
- A2M (alpha-2-macroglobulin): ISO PMID:14960360
- ALB (albumin): disease progression, IEP PMID:23917657
- BAD (BCL2 associated agonist of cell death): ISO PMID:15625305
- BAX (BCL2 associated X, apoptosis regulator): treatment, ISO PMID:22153006
- BCL2 (BCL2 apoptosis regulator): treatment, ISO PMID:22153006
- BECN1 (beclin 1): ISO PMID:24730400
- CASP3 (caspase 3): treatment, ISO PMID:22153006
- CCNC (cyclin C): ISO PMID:16271231
- CCND1 (cyclin D1): ISO PMID:17996899
- CD14 (CD14 molecule): ISO PMID:11829837; ISO PMID:12435950
- CD86 (CD86 molecule): ISO PMID:20233162
- CLDN1 (claudin 1): ISO PMID:22001439
- CPB2 (carboxypeptidase B2): ISO PMID:15497025
- CRP (C-reactive protein): ISO PMID:20664819
- CXCL1 (C-X-C motif chemokine ligand 1): ISO PMID:18391855
- CXCL2 (C-X-C motif chemokine ligand 2): ISO PMID:18391855
- CXCL3 (C-X-C motif chemokine ligand 3): ISO PMID:18391855
- DLL4 (delta like canonical Notch ligand 4): treatment, ISO PMID:28319529
- EEF1A1 (eukaryotic translation elongation factor 1 alpha 1): ISO PMID:23041468
- F3 (coagulation factor III, tissue factor): treatment, ISO PMID:31383607
- FGA (fibrinogen alpha chain): ISO PMID:20664819
- FGFR1 (fibroblast growth factor receptor 1): ISO PMID:9204964
- FYN (FYN proto-oncogene, Src family tyrosine kinase): ISO PMID:12353920
- GRK2 (G protein-coupled receptor kinase 2): ISO PMID:29232706
- GSK3B (glycogen synthase kinase 3 beta): ISO PMID:17686886
- GSTA4 (glutathione S-transferase alpha 4): IEP PMID:22038048; ISO PMID:22038048
- HIF1A (hypoxia inducible factor 1 subunit alpha): ISO PMID:19439119
- HMGB1 (high mobility group box 1): treatment, ISO PMID:20723408
- IGF1 (insulin like growth factor 1): ISO PMID:10827012
- IGF1R (insulin like growth factor 1 receptor): ISO PMID:25186839
- IGFALS (insulin like growth factor binding protein acid labile subunit): ISO PMID:10827012
- IGFBP1 (insulin like growth factor binding protein 1): ISO PMID:10827012
- IGFBP3 (insulin like growth factor binding protein 3): ISO PMID:10827012
- IGFBP7 (insulin like growth factor binding protein 7): ISO PMID:11742840
- IL10 (interleukin 10): EXP from CTD PMID:18277951 | treatment, ISO PMID:22341647
- IL18 (interleukin 18): ISO PMID:19197224
- IL1A (interleukin 1 alpha): EXP from CTD PMID:10431976
- IL1B (interleukin 1 beta): EXP from CTD PMID:18277951
- IL6 (interleukin 6): EXP from CTD PMID:10431976
- ITGAM (integrin subunit alpha M): treatment, ISO PMID:7568496
- LBP (lipopolysaccharide binding protein): ISO PMID:12435950
- MAP1LC3A (microtubule associated protein 1 light chain 3 alpha): ISO PMID:24730400
- MIF (macrophage migration inhibitory factor): ISO PMID:14625478
- MMP7 (matrix metallopeptidase 7): ISO PMID:15182445
- MMP9 (matrix metallopeptidase 9): ISO PMID:17156757
- MPO (myeloperoxidase): EXP from CTD PMID:11996850; ISO PMID:22356815
- MSTN (myostatin): ISO PMID:11481237
- MT-CYB (mitochondrially encoded cytochrome b): IDA PMID:3779466
- MTOR (mechanistic target of rapamycin kinase): ISO PMID:20594757
- NCF2 (neutrophil cytosolic factor 2): ISO PMID:9329126
- NGF (nerve growth factor): ISO PMID:12133564
- NOS2 (nitric oxide synthase 2): EXP from CTD PMID:15650120
- NR3C1 (nuclear receptor subfamily 3 group C member 1): ISO PMID:11990926 | treatment, ISO PMID:19216853
- OCLN (occludin): ISO PMID:22001439
- OXCT1 (3-oxoacid CoA-transferase 1): ISO PMID:15449568
- OXT (oxytocin/neurophysin I prepropeptide): ISO PMID:17826914
- PDCD1 (programmed cell death 1): treatment, ISO PMID:29345058
- PDE4B (phosphodiesterase 4B): ISO PMID:29693432
- PKLR (pyruvate kinase L/R): ISO PMID:12417155
- PLA2G4A (phospholipase A2 group IVA): ISO PMID:17483741
- PLAT (plasminogen activator, tissue type): IEP PMID:11525850
- POMC (proopiomelanocortin): EXP from CTD PMID:2968671
- PRKCD (protein kinase C delta): ISO PMID:16990486
- PTGS2 (prostaglandin-endoperoxide synthase 2): EXP from CTD PMID:15650120
- RAPGEF3 (Rap guanine nucleotide exchange factor 3): treatment, ISO PMID:24973766
- RAPGEF4 (Rap guanine nucleotide exchange factor 4): treatment, ISO PMID:24973766
- RPS6KB1 (ribosomal protein S6 kinase B1): ISO PMID:14695116
- SERPINA1 (serpin family A member 1): ISO PMID:12509927
- SERPING1 (serpin family G member 1): treatment, IDA PMID:22447201
- SLC6A4 (solute carrier family 6 member 4): ISO PMID:17711618
- SOCS3 (suppressor of cytokine signaling 3): ISO PMID:12392283
- TAC1 (tachykinin precursor 1): ISO PMID:19797759
- TACR1 (tachykinin receptor 1): ISO PMID:18523300
- TFPI (tissue factor pathway inhibitor): ISO PMID:15497025
- TLR2 (toll like receptor 2): ISO PMID:22634720
- TNF (tumor necrosis factor): EXP from CTD PMID:18277951 | treatment, ISO PMID:26152211
- TNFRSF10A (TNF receptor superfamily member 10a): ISO PMID:18019056
- TNFRSF10B (TNF receptor superfamily member 10b): ISO PMID:18019056
- UCN (urocortin): ISO PMID:16125201
- VDAC2 (voltage dependent anion channel 2): ISO PMID:23863682

Further genes annotated to more specific terms (17):
ALOX12 ASIP ELN ERCC2 F7 FGFR2 HSF1 IL1R1 IRF5 MBL2 NFE2L2 PF4 PPARG PPBP SELL VDR XPC
